# Gardner syndrome

Organism: Homo sapiens
Source: Enrichr library Rare Diseases AutoRIF ARCHS4 Predictions
Set type: genes associated with a disease
Resource: https://amp.pharm.mssm.edu/geneshot/

Genes (200):
A2M, ABCD1, ACIN1, ACSL1, ACSM5, ADIPOR2, AGPAT3, AGT, AKT1, ALB, ALDH4A1, ANAPC2, AOX1, AP3D1, APOC4-APOC2, APOH, ARHGAP31, ARHGAP35, ARHGEF10L, ARHGEF11, ARHGEF2, ASGR2, ATN1, ATP2A2, ATRN,
ATXN2L, ATXN7L3, BAG6, BCL2L2, BCL3, C1S, C2, C3, C4A, C4B, C6, C8A, C8B, CD81, CDC42BPB, CEP170B, CFB, CHMP4B, CIC, CLCN7, CLPTM1, CLUH, CNOT12, CPB2, CTNND1,
CYP2C9, DAB2IP, DLST, DNM2, DOT1L, DVL3, EIF4G1, EPHX1, ERF, F11, F2, F9, FGB, FGL1, FOSL2, FTCD, FURIN, GAA, GAK, GBF1, GJB1, GLUD1, GNB1, GNS, GPR107,
GRINA, H6PD, HDLBP, HPN, HPR, HTT, IGF2R, IL13RA1, ILRUN, INF2, INPPL1, INTS1, ITIH1, ITIH3, ITIH4, KDM5C, KHNYN, KIF13A, KIF1C, LAMB2, LAMP1, LRP1, LRP5, LSS, MAOB,
MAPKAPK2, MAT1A, MEGF8, MFN2, MGAT1, MGAT4B, MINK1, MOGS, MPRIP, MST1, MYO18A, MYO9B, NCOR2, NDST1, NEURL4, NFE2L1, NOP9, NPLOC4, NUCB1, NUMA1, OGDH, OGFR, ORM2, PAH, PC,
PFKFB3, PHRF1, PLEKHM2, PLG, PLXNB2, PNPLA6, POR, PPARD, PPP1R12C, PPP6R2, PROC, PRRC2A, PRRC2B, PTPN23, RALGDS, RAPGEF1, RNF19B, RP11-958N24.1, RRBP1, RXRA, SBF1, SBNO2, SCAF1, SDF4, SEC16A,
SEC16B, SELENOP, SEPTIN9, SERPINA1, SERPINF2, SH3PXD2A, SIRPA, SKI, SLC12A4, SLC22A1, SLC2A2, SLC38A3, SLC39A14, SMG5, SNX33, SPSB1, SPTAN1, SPTBN1, SRC, SRCAP, SREBF2, SRRM2, SUPT6H, TAOK2, TBC1D2B,
TBC1D9B, TGOLN2, TJP2, TMBIM1, TMEM127, TMEM63B, TMT1A, TNIP1, TNS2, TNS3, TOM1, TPCN1, TRIP10, TTYH3, UBR4, UPF1, VAV2, VTN, WDR81, WDTC1, ZC3H12A, ZC3H7B, ZDHHC5, ZFYVE26, ZSWIM8
